Organism: Homo sapiens
Source: singleCellBase
Tissue: Lymph node

Markers, PMID 31402260 (1):
ITGAX

Cell type: Dendritic cells, Lymph node
Papers: Single-Cell Survey of Human Lymphatics Unveils Marked Endothelial cells Heterogeneity and Mechanisms of Homing for Neutrophils
